# thoracic aortic aneurysm

Organism: Drosophila melanogaster
Source: Alliance of Genome Resources disease annotations
Evidence codes: IEA electronic annotation

An aortic aneurysm that is located in the thoracic aorta.

Associated genes (17):
- Act5C (Actin 5C): implicated via orthology, IEA based on ACT1 (Sce)
- Tace (tace): marker via orthology, IEA based on Adam17 (Rno)
- Mmp2 (Matrix metalloproteinase 2): marker via orthology, IEA based on MMP14 (Hsa)
- Arp53D (Actin-related protein 53D): implicated via orthology, IEA based on ACT1 (Sce)
- kuz (kuzbanian): marker via orthology, IEA based on Adam10 (Rno)
- Act57B (Actin 57B): implicated via orthology, IEA based on ACT1 (Sce)
- loh (lonely heart): implicated via orthology, IEA based on THSD4 (Hsa)
- Act88F (Actin 88F): implicated via orthology, IEA based on ACT1 (Sce)
- Act79B (Actin 79B): implicated via orthology, IEA based on ACT1 (Sce)
- Timp (Tissue inhibitor of metalloproteases): marker via orthology, IEA based on TIMP1 (Hsa), TIMP2 (Hsa), TIMP3 (Hsa)
- Act87E (Actin 87E): implicated via orthology, IEA based on ACT1 (Sce)
- Act42A (Actin 42A): implicated via orthology, IEA based on ACT1 (Sce)
- cher (cheerio): marker via orthology, IEA based on FLNA (Hsa)
- for (foraging): implicated via orthology, IEA based on PRKG1 (Hsa)
- Spn28Dc (Serpin 28Dc): marker via orthology, IEA based on SERPINE1 (Hsa)
- Kul (Kuzbanian-like): marker via orthology, IEA based on Adam10 (Rno)
- zip (zipper): implicated via orthology, IEA based on MYH11 (Hsa)

Further genes annotated to more specific terms (1):
babo

Identifier: DOID:14004
Synonyms: thoracic aortic aneurysm and aortic dissection; THORACIC AORTIC ANEURYSM OR DISSECTION; Thoracic Aortic Aneurysms; Thoracic Aortic Aneurysms and Aortic Dissections; Thoracic Aortic Aneurysms and Dissections; thoracoabdominal aortic aneurysm
Parent terms: is a aortic aneurysm
Child terms with annotated genes: Loeys-Dietz syndrome 1 (1)
